Disease: hypogonadotropic hypogonadism 10 with or without anosmia
Species: Xenopus tropicalis
Database: Alliance of Genome Resources disease annotations
Description: A hypogonadotropic hypogonadism that has material basis in homozygous mutation in the TAC3 gene on chromosome 12q13.
Identifier: DOID:0090089
Synonyms: HH10
Parent terms: is a autosomal recessive disease; is a hypogonadotropic hypogonadism; is a Olfaction Disorders
Evidence codes: IEA electronic annotation

Associated genes (1):
- tac3 (tachykinin precursor 3): implicated via orthology, IEA based on TAC3 (Hsa)
